Organism: Candida albicans SC5314
Source: Gene Ontology annotations
Aspect: molecular function
Evidence codes: IEA electronic annotation

Genes annotated directly (1):
- RAS1 (Ras family GTPase): enables, IEA

GO term: UTP binding
Binding to UTP, uridine 5'-triphosphate.
Identifier: GO:0002134
Parent terms: is a pyrimidine ribonucleotide binding; is a anion binding
